positive regulation of cell cycle (GO:0045787)
Caenorhabditis elegans, WormEnrichr library GO Biological Process AutoRIF Predicted zscore

Set type: genes predicted for the term from their co-expression with genes already linked to it

Genes (200):
act-2, age-1, aho-3, aka-1, ani-1, apx-1, ari-1.4, athp-1, brf-1, C08F8.3, C27D9.1, C49F5.6, C50B6.3, C50E3.12, C50E3.5, C50F2.2, cbd-1, ccep-97, cdc-25.1, cdl-1, cdt-2, ced-3, ced-4, ced-9, cgh-1,
citk-1, citk-2, cpb-3, cpg-1, crml-1, csb-1, ctf-4, cyk-4, D1044.6, daf-18, dcap-2, dnj-5, dnsn-1, drsh-1, dsh-2, dut-1, egg-3, egg-6, emb-5, ent-5, era-1, ergo-1, F10E9.3, F12F6.1, F19B10.5,
F23D12.2, F26G1.1, F31F6.1, F31F6.2, F31F6.3, F41G3.6, F41H10.3, F46B6.5, F52B5.2, F56C9.10, F59E12.9, fsn-1, gla-3, gld-3, gld-4, glp-1, gls-1, gon-14, gon-4, gsox-1, gyg-2, hat-1, hcp-1, hcp-6, hda-1,
hmp-2, hrde-1, hsr-9, icp-1, ifet-1, ing-3, isw-1, jhdm-1, jmjd-2, K09E3.7, kin-4, lag-1, lat-1, lex-1, lin-54, lotr-1, lsd-1, maco-1, marc-3, mbtr-1, mcm-2, mcm-3, mcm-7, meg-1, meg-2,
meg-3, meg-4, mes-1, mes-4, mex-1, mex-5, mex-6, mig-5, mip-2, mre-11, mrp-4, mtm-3, nasp-2, nefr-1, nemp-1, npp-10, npp-14, npp-7, npp-8, num-1, oma-2, oops-1, orc-1, orc-4, par-3,
patr-1, pbrm-1, pgap-1, picc-1, pig-1, plk-1, pold-1, pole-1, pqe-1, pqn-20, pqn-59, puf-11, puf-3, puf-5, puf-6, puf-7, pup-2, R09A8.2, R10E4.11, rcor-1, rict-1, rif-1.1, rnp-8, rnr-1, rsa-2,
samp-1, scc-1, scc-3, sel-5, set-14, set-21, sgo-1, sin-3, spn-4, sqv-5, srgp-1, sumv-1, sun-1, sup-17, sur-2, swsn-7, T05F1.2, T11G6.5, T24D1.2, tag-266, tbp-1, tcab-1, tim-1, tlk-1, top-2,
tpxl-1, trcs-2, tres-1, ubr-5, ulp-2, unc-59, unc-71, usip-1, usp-48, usp28, W03C9.2, W04A8.6, W06B4.1, wago-1, wdr-20, wdr-5.3, wee-1.3, wnk-1, xpo-1, Y48G1C.8, zen-4, zif-1, ZK829.9, zyg-11, zyg-12
